pyrimidine nucleobase biosynthetic process
Candidozyma auris, Gene Ontology annotations

The chemical reactions and pathways resulting in the formation of pyrimidine nucleobases, 1,3-diazine, organic nitrogenous bases.

Identifier: GO:0019856
Synonyms: pyrimidine base anabolism; pyrimidine base biosynthesis; pyrimidine base biosynthetic process; pyrimidine base formation; pyrimidine base synthesis
Parent terms: is a pyrimidine nucleobase metabolic process; is a nucleobase biosynthetic process; is a pyrimidine-containing compound biosynthetic process
Child terms with annotated genes: 'de novo' pyrimidine nucleobase biosynthetic process (4)
Aspect: biological process
Evidence codes: IEA electronic annotation

Genes annotated directly (2):
- B9J08_002885: acts upstream of or within, IEA
- CJI97_002941: acts upstream of or within, IEA

Further genes annotated to more specific terms (4):
- B9J08_005231
- CJI97_002269
- CJI97_002796
- CJI97_003384
